Kinase: AKT2 (AKT serine/threonine kinase 2)
Organism: Homo sapiens
Source: KEA3, HIPPIE library
Content: binding partners from HIPPIE

Interacting proteins (126):
AAVS1 ABCG8 ACTN2 AKT1 AKT1S1 AKT2 AP4M1 APOA1 APOB APP APPL1 ARRB2 CASP3 CCL14 CCNA2 CDC37 CDK3 CDKN1A CHEK1 CHUK CLIP3 COL12A1 CSDE1 CSK CTNNA2
CUL1 EGFR EGLN1 ERBIN ESR1 FAABTP FAT3 FKBP5 FNBP4 FOXO4 FSHR GGA1 GKAP1 GNB1 GRK5 GSK3B HLA-B HSP90AA1 HSP90AB1 ITGB1 KRT90P LAMC1 LRRK2 MAP3K5 MAP3K8
MARK2 MICAL1 MTCP1 MYH9 NACA NAMPT NCAM2 NCK1 NCK2 NR2F2 NRCAM NRXN1 NSMCE4A PDCD6IP PDE3A PDE3B PDHA1 PDK1 PDPK1 PIK3CB PIK3CD PIK3CG PIK3R2 PITX2 PLEKHO1
PML PNPLA3 POFUT1 PPP2CA PRDM15 PRKCZ PRKDC PSMD9 RAB3D RACGAP1 RASGRP2 RBPJL RELA ROCK1 RPA2 RPE SDK1 SETDB1 SH3RF1 SHISA6 SKI SNAI1 SNX27 SORBS2 SORBS3
SOS1 SPRR2A SRGN STAT6 STEAP4 TCL1A TCL1B TFAP2C TMED2 TMEM17 TPM2 TRIB3 TRIP11 TSC2 TTC14 TTC3 UBB UBE2O UCHL1 USP9Y VHL VIM WDR26 XIAP ZBTB5
ZMYM2
